Organism: Mus musculus
Source: miEAA, miRBase Seed family mature

microRNAs (3):
- mmu-miR-292a-3p
- mmu-miR-467a-5p
- mmu-miR-290a-3p

microRNA set: AAGUGCC
